# ZNF687 (zinc finger protein 687) (part 1 of 2)

Organism: Homo sapiens
Source: TFLink, small- and large-scale evidence

Targets (3932):
A1BG, AAAS, AARSD1, ABCA3, ABCA5, ABCC10, ABCC4, ABCF1, ABCF2, ABCF3, ABCG2, ABHD10, ABHD11, ABHD12, ABHD14A-ACY1, ABHD14B, ABHD17B, ABHD5, ABITRAM, ABL1, ABLIM1, ABR, ABRAXAS1, ABRAXAS2, ABTB1,
ABTB3, ACACA, ACAD10, ACAD9, ACADM, ACAP3, ACAT1, ACBD3, ACD, ACLY, ACO2, ACOT2, ACOT7, ACOXL, ACP1, ACSF3, ACSL4, ACSL5, ACTB, ACTG1, ACTMAP, ACTN4, ACTR5, ACVR1B, ACY1,
ADAM15, ADAM17, ADAM32, ADAMTS13, ADAMTSL5, ADAP1, ADAR, ADAT2, ADCY1, ADCY7, ADGRA3, ADGRD1, ADGRF3, ADGRG1, ADGRL2, ADI1, ADIPOR2, ADNP, ADO, ADORA2A, ADRM1, AEBP2, AFG3L2, AFTPH, AGA,
AGAP1, AGAP2, AGAP3, AGBL3, AGBL5, AGGF1, AGO3, AGPAT2, AGPS, AGRN, AHCYL1, AHCYL2, AHNAK, AHR, AHRR, AHSA2P, AIFM2, AIMP2, AK2, AK4, AK6, AK7, AKAP1, AKAP10, AKAP11,
AKAP13, AKAP17A, AKIRIN1, AKR1A1, AKR1E2, AKT2, AKTIP, ALCAM, ALDH1A2, ALDH3B1, ALDH3B2, ALDH4A1, ALDOA, ALDOC, ALG10, ALG10B, ALG13, ALG5, ALG6, ALG8, ALKBH2, ALKBH5, ALYREF, AMACR, AMN,
AMN1, AMOTL2, ANAPC11, ANAPC16, ANAPC2, ANGEL1, ANGPTL6, ANKAR, ANKIB1, ANKLE2, ANKRA2, ANKRD13A, ANKRD13D, ANKRD23, ANKRD26, ANKRD28, ANKRD30BL, ANKRD36, ANKRD36B, ANKRD37, ANKRD39, ANKRD40CL, ANKRD46, ANKRD52, ANKRD65,
ANKS3, ANO10, ANO8, ANP32B, ANP32E, ANTKMT, ANXA11, AP1AR, AP2A1, AP3M2, AP3S1, AP3S2, AP4M1, APBB2, APBB3, APC, APEH, APH1B, API5, APLP1, APMAP, APOBEC3G, APOBEC3H, APOL2, APOLD1,
APP, APPBP2, APPL1, AQP11, AQP5, ARAP1, ARAP3, ARB2A, ARF1, ARF4, ARF6, ARFGAP1, ARFGAP3, ARFGEF2, ARFIP2, ARFRP1, ARG2, ARHGAP22, ARHGAP27, ARHGAP30, ARHGAP32, ARHGAP4, ARHGAP45, ARHGDIA, ARHGEF16,
ARHGEF17, ARHGEF19, ARHGEF5, ARHGEF7, ARID1A, ARID5A, ARIH1, ARK2C, ARL1, ARL13B, ARL16, ARL2BP, ARL6, ARLN, ARMC5, ARMC6, ARMC7, ARMCX1, ARMCX6, ARNT, ARPP19, ARRB1, ARRB2, ARRDC2, ARRDC3,
ARSA, ARSG, ARV1, ASAH1, ASB1, ASB6, ASB8, ASCC1, ASDURF, ASL, ASNSD1, ASPH, ASPSCR1, ASRGL1, ASTE1, ATAD3A, ATE1, ATF1, ATF4, ATF5, ATF7IP, ATG12, ATG14, ATG16L2, ATG4D,
ATIC, ATL3, ATP11A, ATP23, ATP2A1, ATP2A2, ATP2B4, ATP2C1, ATP5F1A, ATP5F1D, ATP5F1E, ATP5MC2, ATP5MF, ATP5MF-PTCD1, ATP5MJ, ATP5MK, ATP6V0A1, ATP6V0C, ATP6V0E2, ATP6V1A, ATP6V1B2, ATP6V1E2, ATP8A1, ATP9B, ATPAF1,
ATR, ATRIP, ATRN, ATXN1, ATXN2L, ATXN7, ATXN7L1, AUNIP, AVPI1, AXDND1, AXIN2, AZIN1, B3GALNT1, B3GALT6, B3GAT3, B3GNT2, B3GNT3, B3GNT7, B4GALT1, B4GALT2, B4GALT6, B4GALT7, BABAM2, BACH1, BAIAP2,
BANF1, BAP18, BARD1, BASP1, BAX, BAZ1B, BCAP29, BCAR1, BCAR3, BCAS2, BCKDHA, BCKDK, BCL2, BCL2L1, BCL7B, BCL7C, BCL9L, BCLAF1, BDH1, BICD1, BIN2, BIRC2, BIRC3, BIVM, BLCAP,
BLOC1S2, BLTP1, BLTP2, BMP2K, BMP6, BMP8B, BMPR2, BNIP3, BOD1L1, BOLA1, BOLA3, BORCS5, BORCS7, BORCS7-ASMT, BRAP, BRCA2, BRD2, BRD3, BRD3OS, BRD9, BRK1, BRME1, BRMS1, BRMS1L, BRWD1,
BSG, BTAF1, BTBD1, BTBD19, BTBD7, BTBD9, BTD, BTG1, BTG2, BTG3, BTNL9, BUD23, BUD31, C10orf55, C11orf24, C11orf65, C11orf68, C12orf57, C12orf76, C14orf93, C15orf40, C15orf61, C17orf100, C17orf58, C17orf67,
C18orf32, C19orf38, C19orf44, C19orf53, C19orf73, C19orf81, C1GALT1C1, C1orf198, C1orf216, C1orf226, C1orf56, C1orf74, C1QBP, C2, C2CD2, C2CD3, C2CD5, C2orf42, C2orf76, C2orf81, C3orf52, C3orf86P, C5orf15, C5orf24, C5orf63,
C6orf132, C6orf62, C8orf82, C8orf88, C9orf85, CA11, CAB39, CABLES2, CABYR, CACNA1D, CACNA1E, CACUL1, CACYBP, CADM2, CADM4, CADPS2, CAGE1, CALHM6, CALM1, CALM2, CALM3, CALML5, CALR3, CAMK2B, CAMK2D,
CAMK2G, CAMKMT, CAMP, CAMSAP2, CAND1, CANT1, CANX, CAP2, CAPG, CAPN10, CAPN12, CAPN7, CAPNS1, CAPRIN2, CAPS2, CAPZA2, CARD8, CARHSP1, CARS1, CARS2, CASC3, CASP2, CASP7, CASP8, CAST,
CATSPERE, CATSPERG, CATSPERQ, CAV2, CBFA2T2, CBFB, CBLN3, CBR1, CBR4, CBX7, CC2D1A, CC2D2B, CCAR1, CCAR2, CCDC102B, CCDC107, CCDC112, CCDC117, CCDC122, CCDC124, CCDC125, CCDC126, CCDC127, CCDC137, CCDC148,
CCDC159, CCDC163, CCDC183, CCDC191, CCDC25, CCDC28B, CCDC43, CCDC47, CCDC51, CCDC57, CCDC66, CCDC7, CCDC71, CCDC77, CCDC83, CCDC86, CCDC88B, CCDC88C, CCDC90B, CCNB1, CCNB1IP1, CCND3, CCNH, CCNJ, CCNJL,
CCNL1, CCNL2, CCNP, CCNT1, CCPG1, CCR7, CCSER1, CCSER2, CCT2, CCT6A, CCT8, CCZ1, CCZ1B, CD164, CD19, CD22, CD24, CD320, CD37, CD55, CD69, CD70, CD8A, CDC14A, CDC16,
CDC25B, CDC26, CDC27, CDC34, CDC37, CDC42, CDC42BPB, CDC42BPG, CDC42EP4, CDC42SE1, CDC50A, CDC73, CDCA4, CDCA7, CDH15, CDIP1, CDK10, CDK11A, CDK18, CDK20, CDK5R1, CDK5RAP1, CDK5RAP2, CDK5RAP3, CDK6,
CDK9, CDKL1, CDKL3, CDKN2A, CDKN2AIP, CDKN2C, CDPF1, CDR2, CDS1, CDS2, CDV3, CDYL, CEBPZ, CELF6, CELSR3, CEMP1, CENATAC, CENPA, CENPBD1P, CENPT, CEP131, CEP170, CEP19, CEP290, CEP295,
CEP68, CEP70, CEP95, CERS6, CES4A, CETN3, CFAP20, CFAP251, CFAP57, CFDP1, CFLAR, CHAC1, CHCHD1, CHCHD4, CHCHD7, CHD1L, CHD2, CHD9, CHDH, CHEK2, CHI3L2, CHIC1, CHKA, CHLSN, CHMP2A,
CHMP3, CHP1, CHRAC1, CHST10, CHST12, CHST14, CHSY1, CHTF18, CHTF8, CIAO3, CIART, CIB2, CIMIP6, CIPC, CIRBP, CISD1, CISD2, CITED2, CIZ1, CKB, CKLF, CKLF-CMTM1, CKS1B, CLASP1, CLCC1,
CLCF1, CLCN3, CLDN12, CLDN14, CLDN4, CLDND2, CLEC17A, CLHC1, CLIP4, CLK2, CLK3, CLN3, CLN5, CLN6, CLN8, CLNS1A, CLPP, CLPTM1L, CLPX, CLSPN, CLUH, CMBL, CMTM3, CMTR2, CNBP,
CNIH1, CNNM2, CNNM3, CNNM4, CNOT2, CNOT6, CNOT8, CNOT9, CNPPD1, CNPY4, CNR1, CNR2, CNTD1, CNTLN, CNTRL, COA3, COA7, COG1, COG4, COIL, COL13A1, COL18A1, COL9A2, COMMD10, COMMD3,
COMMD5, COMMD6, COPG1, COPS3, COPS5, COPS6, COPS7A, COPZ1, COQ10B, COQ2, COQ3, COQ6, COQ8A, COQ8B, CORO1A, CORO1C, CORO2A, CORO6, CORO7, COTL1, COX14, COX16, COX17, COX20, CP,
CPAMD8, CPLX2, CPNE1, CPNE2, CPNE3, CPSF1, CRAMP1, CRAT, CRCP, CREBBP, CREBZF, CRELD1, CREM, CRIM1, CRIPAK, CRISPLD2, CRKL, CRLF3, CRTAP, CRY1, CRY2, CRYBG2, CRYBG3, CSK, CSNK1G1,
CSPP1, CSRNP1, CSRNP2, CSRP1, CST9, CSTB, CSTF3, CTCF, CTH, CTHRC1, CTNNBIP1, CTNND2, CTNS, CTR9, CTSA, CTSB, CTSC, CTSD, CTSF, CTSH, CTSO, CTTN, CTU2, CUEDC1, CUL1,
CUL3, CUL9, CWC15, CWC25, CXCR4, CXorf38, CYB561, CYB561A3, CYB561D2, CYB5D1, CYC1, CYFIP2, CYP2E1, CYP2J2, CYP2R1, CYTH1, CYTH3, CYTIP, DAAM1, DAGLB, DALRD3, DAO, DAP, DBF4, DBI,
DBNL, DCAF11, DCAF12, DCAF16, DCAF17, DCBLD1, DCDC2, DCP1A, DCP1B, DCTN4, DCTPP1, DCUN1D3, DCUN1D5, DCXR, DDAH1, DDHD1, DDHD2, DDI2, DDIT4, DDR2, DDX11, DDX17, DDX18, DDX19B, DDX21,
DDX27, DDX39A, DDX3X, DDX41, DDX42, DDX43, DDX46, DDX5, DDX50, DDX51, DDX55, DDX56, DEAF1, DEDD, DEF6, DEK, DENND2B, DENND2D, DENND3, DENND4A, DENND4C, DENND6B, DENR, DEPDC5, DERL2,
DERL3, DERPC, DESI1, DESI2, DEXI, DFFA, DGAT2, DGCR8, DGKD, DGKE, DGKI, DGKQ, DGUOK, DHDDS, DHPS, DHRS12, DHX29, DHX35, DHX40, DHX57, DHX8, DIABLO, DICER1, DIDO1, DIMT1,
DIP2A, DIS3L, DISP2, DIXDC1, DKKL1, DLAT, DLD, DLGAP4, DLL4, DLX1, DLX3, DMGDH, DMTF1, DMWD, DNA2, DNAAF10, DNAAF3, DNAAF4, DNAAF5, DNAAF8, DNAH14, DNAH2, DNAJA2, DNAJA3, DNAJA4,
DNAJB4, DNAJB6, DNAJB9, DNAJC10, DNAJC11, DNAJC17, DNAJC25, DNAJC25-GNG10, DNAJC30, DNASE1, DNASE2, DNLZ, DNM1, DNM1L, DNMBP, DNMT1, DNMT3A, DNPEP, DNPH1, DOC2A, DOCK10, DOK4, DOK7, DOP1A, DPH7,
DPP3, DPP7, DPY19L4, DPY30, DPYSL2, DR1, DRAM1, DRAP1, DRC1, DRC10, DRC3, DRC4, DRG2, DTL, DTNB, DTWD1, DTYMK, DUS1L, DUS2, DUS3L, DUSP10, DUSP11, DUSP14, DUSP16, DUSP2,
DUSP22, DUSP28, DUSP8, DVL1, DVL2, DYNC1LI2, DYNC2I2, DYNLRB2, DYNLT2B, DYNLT3, DYNLT4, DYRK1B, DYRK3, E2F3, E2F7, EBAG9, EBNA1BP2, EBPL, ECE1, ECHDC1, ECHDC2, ECI1, ECI2, EDEM1, EDF1,
EDN2, EDRF1, EEA1, EEF1A2, EEF1D, EEF2, EEF2K, EFCAB6, EFHB, EFL1, EFR3A, EGFL8, EGLN1, EGLN2, EGLN3, EGR1, EHD1, EHMT1, EI24, EID1, EIF1AD, EIF2AK1, EIF2B2, EIF2B3, EIF2B5,
EIF2D, EIF3A, EIF3B, EIF3J, EIF3M, EIF4A1, EIF4A2, EIF4A3, EIF4E2, EIF4EBP3, EIF4G1, EIF4G2, EIF4G3, EIF5, EIF5A, EIF5A2, EIF5B, EIPR1, ELAC1, ELK4, ELL3, ELOA, ELOVL1, ELOVL3, ELP1,
ELP2, ELP6, EMC1, EMC10, EMC3, EMD, EME1, EME2, EMILIN2, EML4, EML6, EMSY, ENDOD1, ENGASE, ENKD1, ENKUR, ENO1, ENOX2, ENTPD6, EOGT, EOLA1, EOLA2, EP400, EP400P1, EPB41L4B,
EPB41L5, EPC1, EPHX2, EPM2A, EPN1, EPN3, EPOR, EPS15L1, EPS8, EPS8L1, EPS8L2, ERAP1, ERBB3, ERCC2, ERCC4, ERCC6L, ERF, ERGIC1, ERI2, ERP29, ERRFI1, ERVMER34-1, ESCO1, ESD, ESF1,
ESR2, ESRRA, ESYT2, ESYT3, ETFA, ETS1, ETS2, ETV2, ETV3, EVI5, EVPLL, EWSR1, EXD1, EXD2, EXO5, EXOC3, EXOC7, EXOSC2, EXOSC5, EXOSC6, EYA3, EZH1, EZR, F12, FAABTP,
FAAH, FAAP100, FABP5, FABP6, FADS1, FADS2, FAHD1, FAIM, FAM107B, FAM114A2, FAM124A, FAM133B, FAM13A, FAM151B, FAM161A, FAM161B, FAM162A, FAM174A, FAM174B, FAM174C, FAM178B, FAM182B, FAM184A, FAM20B, FAM217B,
FAM218A, FAM221A, FAM227B, FAM228B, FAM229A, FAM234A, FAM234B, FAM24B, FAM25A, FAM25C, FAM25G, FAM3C, FAM53A, FAM76A, FAM78A, FAN1, FANCA, FANCC, FANCL, FARP2, FASTK, FASTKD4, FBF1, FBL, FBRS,
FBXL16, FBXL17, FBXL5, FBXL8, FBXO10, FBXO15, FBXO25, FBXO30, FBXO31, FBXO34, FBXO38, FBXO42, FBXO45, FBXW9, FDFT1, FECH, FEM1C, FEN1, FERMT1, FERMT2, FERMT3, FGD2, FGD6, FGFRL1, FHIP1A,
FHL2, FICD, FIGN, FIGNL1, FITM2, FJX1, FKBP10, FKBP11, FKBP1A, FKBP4, FKBPL, FLOT2, FMC1, FMR1, FN3K, FNBP1, FNBP4, FNDC3A, FNIP1, FNTB, FOS, FOSL2, FOXC1, FOXD1, FOXD3,
FOXJ1, FOXJ3, FOXK1, FOXK2, FOXN3, FOXO1, FOXP4, FOXRED2, FPGS, FRAT1, FRMD4B, FRMD8, FRS2, FSCN1, FTH1, FTL, FTSJ1, FUCA1, FUT4, FUT8, FXN, FXYD2, FYTTD1, FZD8, FZD9,
FZR1, G6PC3, GAB2, GABBR1, GABPB1, GABPB2, GAD1, GADD45A, GADD45B, GALC, GALK2, GALNS, GALNT1, GALNT10, GALNT2, GANC, GAPVD1, GAREM2, GARIN5A, GARNL3, GAS2L3, GATA2, GATAD2A, GBA1, GCC1,
GCC2, GCDH, GCFC2, GCHFR, GCN1, GCSH, GDE1, GDF15, GEMIN6, GET4, GFER, GFI1, GFI1B, GFM1, GFPT1, GFUS, GGA1, GGA2, GGACT, GID8, GIGYF2, GINS1, GIPC1, GK5, GLA,
GLCCI1, GLDN, GLOD4, GLRX5, GLS, GLS2, GLT8D1, GLUD1, GLUL, GLYR1, GMCL1, GMEB2, GMPPA, GMPR2, GNA13, GNAI2, GNAL, GNAS, GNB1, GNB5, GNE, GNG7, GNL1, GNL2, GNL3L,
GNLY, GNPDA1, GNPTG, GOLGA7B, GOLGA8A, GOLGB1, GOLIM4, GOPC, GORASP2, GOSR1, GOSR2, GPALPP1, GPAM, GPAT4, GPATCH11, GPATCH2, GPATCH4, GPATCH8, GPC2, GPCPD1, GPHRA, GPHRB, GPI, GPLD1, GPN3,
GPNMB, GPR107, GPR132, GPR137B, GPR157, GPR161, GPR17, GPR180, GPR183, GPR37L1, GPRASP3, GPRC5A, GPRC5B, GPRC5C, GPS2, GPX4, GPX7, GRAMD4, GREB1, GRINA, GRK6, GRN, GRPEL1, GSE1, GSPT1,
GSPT2, GSR, GSTA4, GSTK1, GSTM1, GSTP1, GTF2A1, GTF2B, GTF2E1, GTF2F1, GTF2F2, GTF3A, GTF3C3, GTF3C4, GTF3C6, GTPBP10, GTPBP3, GTPBP8, GTSE1, GUCD1, GUF1, GUSB, GZF1, H1-10, H1-2,
H1-3, H1-4, H1-5, H2AC11, H2AC12, H2AC20, H2AC4, H2AZ2, H2BC17, H2BC18, H2BC21, H2BC26, H2BC4, H3-3A, H3C1, H4C1, H6PD, HACD2, HACD3, HACL1, HACL2, HAGH, HAGHL, HAPSTR1, HARS1,
HARS2, HAUS3, HAUS4, HAVCR2, HBS1L, HCFC1, HCFC1R1, HCST, HDAC2, HDAC3, HDAC4, HDAC5, HDDC2, HDGF, HDHD5, HEATR3, HEATR4, HECA, HECTD1, HECW2, HELB, HELZ, HEMK2, HENMT1, HEPH,
HES1, HES4, HES5, HESX1, HEXA, HEXD, HEXIM1, HEYL, HHAT, HID1, HIGD2A, HIKESHI, HILPDA, HINT1, HINT2, HINT3, HIRA, HIRIP3, HK1, HLCS, HLF, HLTF, HM13, HMCES, HMCN1,
HMGA1, HMGB1, HMGN1, HMGN3, HMGXB3, HMMR, HMOX2, HNF4G, HNRNPA0, HNRNPA3, HNRNPC, HNRNPF, HNRNPH1, HNRNPH2, HNRNPR, HNRNPUL2, HNRNPUL2-BSCL2, HOMER1, HOMER2, HOMEZ, HOXB2, HOXC4, HPDL, HPN, HPS4,
HRAS, HS1BP3, HSCB, HSD11B2, HSDL2, HSF1, HSF2BP, HSF4, HSH2D, HSP90AA1, HSP90AB1, HSPA12A, HSPA2, HSPA4L, HSPA5, HSPA9, HSPB1, HSPD1, HSPE1, HSPE1-MOB4, HSPG2, HSPH1, HUS1, HVCN1, HYAL3,
HYI, IAH1, IARS1, IBA57, ICA1, ICA1L, ICAM1, ID1, ID2, IDH1, IDH2, IDH3A, IDH3B, IDH3G, IDS, IDUA, IER3, IFI16, IFI27L1, IFI30, IFIT3, IFITM2, IFITM3, IFNAR1, IFNGR2,
IFRD1, IFRD2, IFT140, IFT38, IFT56, IFT57, IFT81, IFT88, IGDCC4, IGFBP2, IGHMBP2, IK, IKZF1, IKZF3, IL10RA, IL13RA1, IL15RA, IL16, IL17RA, IL17RB, IL1RN, IL2RB, IL4I1, IL5, ILKAP,
IMMP2L, IMMT, IMPA2, IMPACT, IMPDH2, INAVA, INF2, ING1, ING2, ING5, INKA2, INO80, INO80C, INO80E, INPP1, INPP4A, INPP5F, INSIG1, INSR, INTS14, INTS15, INTS3, INTS4, INTS5, INTS6,
INTS7, IP6K1, IPO11, IPO5, IQCN, IQGAP2, IQSEC1, IRAK3, IRF2BP2, IRF4, IRF5, IRX4, ISG15, ISG20, ISLR2, ISOC1, IST1, ISYNA1, ITFG2, ITGA3, ITGAE, ITGAL, ITGAV, ITGB4, ITGB5,
ITGB8, ITIH1, ITPKB, ITPKC, ITPRIPL2, IWS1, JADE1, JAG1, JAK2, JAK3, JAML, JCAD, JKAMP, JMJD4, JMY, JOSD2, JPT1, JSRP1, JUNB, JUP, KANK1, KANK2, KANSL1L, KANSL3, KARS1,
KAT14, KAT5, KAT6B, KATNA1, KATNBL1, KBTBD2, KCMF1, KCNAB2, KCNC3, KCNIP2, KCNJ11, KCNK1, KCNK5, KCNK6, KCNN3, KCNQ2, KCTD1, KCTD16, KCTD5, KCTD7, KDELR2, KDM1A, KDM2A, KDM3A, KDM4C,
KDM4D, KDM5A, KDM8, KDSR, KHK, KHNYN, KHSRP, KIAA0232, KIAA0513, KIAA0586, KIAA0753, KIAA0930, KIAA1586, KIAA1671, KIAA1958, KIAA2013, KIF18A, KIF21A, KIF22, KIF26A, KIF2A, KIF9, KIFC1, KLC1, KLC2,
KLC3, KLF13, KLF4, KLF6, KLHDC2, KLHDC8A, KLHL11, KLHL18, KLHL20, KLHL32, KLHL35, KLHL36, KLHL6, KLHL9, KLK12, KLK6, KLRG2, KMT2C, KMT2E, KMT5C, KPNA1, KPNA4, KRABD4, KRABD5, KRIT1,
KRR1, KRT15, KRT18, KRT7, KRT8, KRTCAP3, KSR2, KXD1, L3HYPDH, LACC1, LACTB2, LAGE3, LAMP1, LAMTOR1, LAMTOR3, LAMTOR5, LAP3, LAPTM4A, LAPTM4B, LARP1, LARP1B, LARP4, LARS1, LATS1, LATS2,
LBH, LCA5L, LCMT1, LCMT2, LDAH, LDHA, LDHD, LEMD3, LENG8, LEPROTL1, LETM1, LETMD1, LFNG, LGALS1, LGALS3BP, LGALS8, LGMN, LHX2, LHX6, LIAT1, LIG1, LIG4, LILRB3, LIMA1, LIMD1,
LIMD2, LIMS1, LIN7B, LINGO1, LIPA, LIPT1, LIPT2, LITAF, LLGL2, LMBR1, LMBR1L, LMCD1, LNP1, LNX1, LNX2, LONRF2, LPAR2, LPAR5, LPCAT1, LPIN3, LPXN, LRBA, LRCH4, LRFN4, LRIG1,
LRP2BP, LRP3, LRRC14, LRRC27, LRRC37A3, LRRC56, LRRC58, LRRC75B, LRRC8B, LRRC8D, LRRFIP2, LRSAM1, LSM10, LSM14A, LSM14B, LSS, LTA4H, LTAP1, LTBP4, LTBR, LTK, LTO1, LTV1, LUC7L, LUC7L2,
LUC7L3, LUZP1, LY6D, LYPD6B, LYRM1, LZTFL1, LZTR1, MACIR, MACO1, MACROD1, MACROH2A1, MAD1L1, MAD2L1BP, MADD, MAF1, MAGI1, MAL2, MALSU1, MALT1, MAN1B1, MAN2A2, MANBAL, MAP1LC3B, MAP1LC3B2, MAP2K1,
MAP2K2, MAP2K4, MAP3K14, MAP3K2, MAP3K3, MAP4, MAP6D1, MAP7, MAP7D1, MAPDA, MAPK1, MAPK10, MAPK12, MAPK3, MAPK6, MAPK8, MAPK8IP3, MAPKAP1, MAPKBP1, MAPRE2, MAPT, MARCHF5, MARCHF7, MARCHF8, MARCHF9,
MARS2, MARVELD1, MAST2, MASTL, MAT2A, MATR3, MAX, MAZ, MBD1, MBD3, MBD4, MBD5, MBD6, MBTPS2, MCF2L, MCL1, MCM2, MCM5, MCM7, MCMBP, MCMDC2, MCRIP1, MCRIP2, MCRS1, MCTS1,
MCUB, MDFIC, MDH2, MDN1, ME2, MEAF6, MECOM, MED1, MED26, MED31, MEF2A, MEF2D, MEGF6, MEI1, MEIS2, MEPCE, MET, METTL15, METTL16, METTL17, METTL21A, METTL26, METTL2A, METTL2B, METTL5,
METTL8, MEX3C, MEX3D, MFAP1, MFAP3, MFAP3L, MFAP4, MFF, MFSD1, MFSD11, MFSD12, MFSD2A, MGA, MGAT1, MGAT3, MGAT5B, MGLL, MGME1, MGMT, MGRN1, MGST2, MICAL1, MICAL2, MID1IP1, MIEF1,
MIER2, MIGA1, MIMS1, MIOX, MIPOL1, MIS12, MIS18BP1, MISP3, MIX23, MKKS, MKLN1, MKNK2, MKRN2, MLF1, MLH3, MLKL, MLLT10, MLXIP, MMAB, MMACHC, MMADHC, MMS19, MMS22L, MNX1, MOB3A,
MOB4, MORC3, MORN1, MORN2, MOSMO, MPDU1, MPHOSPH6, MPLKIP, MPND, MPP2, MPZ, MR1, MREG, MRFAP1, MRM2, MRM3, MROH1, MROH6, MRPL16, MRPL20, MRPL21, MRPL22, MRPL27, MRPL3, MRPL33,
MRPL34, MRPL36, MRPL40, MRPL43, MRPL48, MRPL53, MRPS17, MRPS18A, MRPS18B, MRPS21, MRPS25, MRPS27, MRPS28, MRPS31, MRPS33, MRPS34, MRPS6, MRRF, MRTO4, MS4A18, MSH6, MSL2, MSL3, MT1E, MTA1,
MTCH2, MTCL1, MTERF1, MTF2, MTG2, MTHFD1, MTHFD2, MTHFS, MTHFSD, MTLN, MTMR10, MTMR2, MTO1, MTPAP, MTPN, MTR, MTREX, MTRF1, MTX3, MUC5B, MUTYH, MVK, MX1, MXD1, MXD4
